Organism: Homo sapiens
Source: Gene Ontology annotations
Aspect: biological process
Evidence codes: IDA direct assay; IEA electronic annotation; ISS sequence or structural similarity

Genes annotated directly (2):
- LOXL3 (lysyl oxidase like 3): involved in, ISS; IEA
- TNFAIP6 (TNF alpha induced protein 6): involved in, IDA PMID:18042364

GO term: fibronectin fibril organization
A process that is carried out at the cellular level which results in the assembly, arrangement of constituent parts, or disassembly of a fibronectin fibril.
Identifier: GO:1905590
Parent terms: is a supramolecular fiber organization
